Gene set: PMC7927379-12864 2021 7476 MOESM1 ESM.txt--MI MITF
Species: Homo sapiens
Database: Enrichr library Rummagene transcription factors
Study: PMC7927379
Set type: gene sets mined from supplementary tables of open-access papers
Resource: https://rummagene.com/

Genes (94):
- ACP2 (acid phosphatase 2, lysosomal)
- ALPK2 (alpha kinase 2)
- ATP8A2 (ATPase phospholipid transporting 8A2)
- B4GALT5 (beta-1,4-galactosyltransferase 5)
- BCKDHB (branched chain keto acid dehydrogenase E1 subunit beta)
- BCO1 (beta-carotene oxygenase 1)
- BMERB1 (bMERB domain containing 1)
- BRINP3 (BMP/retinoic acid inducible neural specific 3)
- BROX (BRO1 domain and CAAX motif containing)
- C1QTNF2 (C1q and TNF related 2)
- CAMK1G (calcium/calmodulin dependent protein kinase IG)
- CAMTA1 (calmodulin binding transcription activator 1)
- CD109 (CD109 molecule)
- CHD1L (chromodomain helicase DNA binding protein 1 like)
- CLSTN2 (calsyntenin 2)
- CMIP (c-Maf inducing protein)
- COL14A1 (collagen type XIV alpha 1 chain)
- COL27A1 (collagen type XXVII alpha 1 chain)
- COMMD9 (COMM domain containing 9)
- CORO2B (coronin 2B)
- CSF2RB (colony stimulating factor 2 receptor subunit beta)
- CSTPP1 (centriolar satellite-associated tubulin polyglutamylase complex regulator 1)
- CYTH3 (cytohesin 3)
- DDB2 (damage specific DNA binding protein 2)
- DOCK4 (dedicator of cytokinesis 4)
- DPF3 (double PHD fingers 3)
- DRAXIN (dorsal inhibitory axon guidance protein)
- ELMO2 (engulfment and cell motility 2)
- EPAS1 (endothelial PAS domain protein 1)
- EPC2 (enhancer of polycomb 2)
- EXT1 (exostosin glycosyltransferase 1)
- EYA2 (EYA transcriptional coactivator and phosphatase 2)
- GEMIN4 (gem nuclear organelle associated protein 4)
- GLB1L2 (galactosidase beta 1 like 2)
- GMDS (GDP-mannose 4,6-dehydratase)
- GRB10 (growth factor receptor bound protein 10)
- HIGD1B (HIG1 hypoxia inducible domain family member 1B)
- KCNMA1 (potassium calcium-activated channel subfamily M alpha 1)
- LRMDA (leucine rich melanocyte differentiation associated)
- LYPLAL1 (lysophospholipase like 1)
- ME1 (malic enzyme 1)
- MEI1 (meiotic double-stranded break formation protein 1)
- METTL4 (methyltransferase 4, N6-adenosine)
- MGAT5 (alpha-1,6-mannosylglycoprotein 6-beta-N-acetylglucosaminyltransferase)
- MIA3 (MIA SH3 domain ER export factor 3)
- MTUS2 (microtubule associated scaffold protein 2)
- NCF4 (neutrophil cytosolic factor 4)
- NEDD4L (NEDD4 like E3 ubiquitin protein ligase)
- NEK8 (NIMA related kinase 8)
- NHSL1 (NHS like 1)
- NKTR (natural killer cell triggering receptor)
- NUP58 (nucleoporin 58)
- NXN (nucleoredoxin)
- PACSIN3 (protein kinase C and casein kinase substrate in neurons 3)
- PALM2AKAP2 (PALM2 and AKAP2 fusion)
- PAPPA (pappalysin 1)
- PICK1 (protein interacting with PRKCA 1)
- PIEZO2 (piezo type mechanosensitive ion channel component 2)
- PLOD1 (procollagen-lysine,2-oxoglutarate 5-dioxygenase 1)
- POLR2F (RNA polymerase II, I and III subunit F)
- PREX1 (phosphatidylinositol-3,4,5-trisphosphate dependent Rac exchange factor 1)
- PTCHD4 (patched domain containing 4)
- PTPRJ (protein tyrosine phosphatase receptor type J)
- RAB34 (RAB34, member RAS oncogene family)
- RAD51B (RAD51 paralog B)
- RADIL (Rap associating with DIL domain)
- RASGEF1B (RasGEF domain family member 1B)
- RASGRF2 (Ras protein specific guanine nucleotide releasing factor 2)
- RBAK (RB associated KRAB zinc finger)
- RGS3 (regulator of G protein signaling 3)
- RGS6 (regulator of G protein signaling 6)
- SATB2 (SATB homeobox 2)
- SKOR1 (SKI family transcriptional corepressor 1)
- SLC12A5 (solute carrier family 12 member 5)
- SLC13A1 (solute carrier family 13 member 1)
- SLC4A1 (solute carrier family 4 member 1 (Diego blood group))
- SNX30 (sorting nexin family member 30)
- SRBD1 (S1 RNA binding domain 1)
- SRRM4 (serine/arginine repetitive matrix 4)
- SSPN (sarcospan)
- ST3GAL2 (ST3 beta-galactoside alpha-2,3-sialyltransferase 2)
- SULF2 (sulfatase 2)
- SUPT6H (SPT6 homolog, histone chaperone and transcription elongation factor)
- TENM2 (teneurin transmembrane protein 2)
- TOX2 (TOX high mobility group box family member 2)
- TRIOBP (TRIO and F-actin binding protein)
- UBE3D (ubiquitin protein ligase E3D)
- ULK4 (unc-51 like kinase 4)
- VAC14 (VAC14 component of PIKFYVE complex)
- VAT1L (vesicle amine transport 1 like)
- VPS26B (VPS26 retromer complex component B)
- WFDC1 (WAP four-disulfide core domain 1)
- ZNF483 (zinc finger protein 483)
- ZNF618 (zinc finger protein 618)
